GO term: regulation of endothelial cell differentiation
Species: Macaca mulatta
Database: Gene Ontology annotations
Description: Any process that modulates the frequency, rate or extent of endothelial cell differentiation.
Identifier: GO:0045601
Parent terms: is a regulation of epithelial cell differentiation
Regulates: regulates endothelial cell differentiation
Child terms with annotated genes: negative regulation of endothelial cell differentiation (7); positive regulation of endothelial cell differentiation (8); regulation of blood vessel endothelial cell differentiation (1); regulation of endothelial cell development (17)
Aspect: biological process
Evidence codes: IBA biological aspect of ancestor

Genes annotated directly (1):
- APOLD1 (apolipoprotein L domain containing 1): involved in, IBA

Further genes annotated to more specific terms (29):
- S1PR3 (sphingosine-1-phosphate receptor 3)
- BMP4 (bone morphogenetic protein 4)
- VEGFA (vascular endothelial growth factor A)
- JAG1 (jagged canonical Notch ligand 1)
- ROCK2 (Rho associated coiled-coil containing protein kinase 2)
- ZEB1 (zinc finger E-box binding homeobox 1)
- DSG2 (desmoglein 2)
- ADD1 (adducin 1)
- TNFRSF1A (TNF receptor superfamily member 1A)
- ZDHHC21 (zinc finger DHHC-type palmitoyltransferase 21)
- ROCK1 (Rho associated coiled-coil containing protein kinase 1)
- F11R (F11 receptor)
- ACVRL1 (activin A receptor like type 1)
- BMP6 (bone morphogenetic protein 6)
- TNF (tumor necrosis factor)
- VEZF1 (vascular endothelial zinc finger 1)
- PROC (protein C, inactivator of coagulation factors Va and VIIIa)
- ATOH8 (atonal bHLH transcription factor 8)
- VCL (vinculin)
- S1PR2 (sphingosine-1-phosphate receptor 2)
- TMEM100 (transmembrane protein 100)
- GDF2 (growth differentiation factor 2)
- IL1B (interleukin 1 beta)
- IKBKB (inhibitor of nuclear factor kappa B kinase subunit beta)
- CDC45 (cell division cycle 45)
- CDH5 (cadherin 5)
- BTG1 (BTG anti-proliferation factor 1)
- FOXJ2 (forkhead box J2)
- PLCB1 (phospholipase C beta 1)
